Organism: Drosophila melanogaster
Source: Alliance of Genome Resources disease annotations
Evidence codes: IEA electronic annotation

Associated genes (1):
- Hasp (Hig-anchoring scaffold protein): implicated via orthology, IEA based on CR2 (Hsa)

Disease: common variable immunodeficiency 7
A common variable immunodeficiency that has material basis in compound heterozygous mutation in the CD21 gene (CR2) on chromosome 1q32.
Identifier: DOID:0081150
Synonyms: CVID7
Parent terms: is a autosomal recessive disease; is a common variable immunodeficiency
